Transcription factor: RBPJL (recombination signal binding protein for immunoglobulin kappa J region like)
Species: Homo sapiens
Database: ChEA3 tissue library, ovary
Content: genes co-expressed with the factor in samples of this tissue

Co-expressed genes (300):
RP11-831F12.3, AC090453.1, MTND6P18, GLULP4, OR4A45P, PRELID1P2, IGLV3-32, EEF1GP6, AF196972.4, RP11-452D2.1, RP3-467N11.2, KCTD9P2, JKAMPP1, RP11-561N12.8, RP11-537I16.2, AL772307.1, RP11-54I5.1, RP11-420J11.1, KCNA1, RP11-123J14.4, PTPN2P1, RP11-667K14.8, AC018804.6, RP3-323K23.3, YBX2P1,
CTB-162E12.1, CLEC4D, AC002543.2, RP5-875O13.7, OR10V3P, SFTPA2, RPS10P16, RP11-468E2.6, CTB-75G16.1, POM121L10P, NPM1P38, EIF4BP9, LIPF, INTS6P1, RP11-347C18.4, RP11-713C19.2, PNKDP1, RP11-486G15.1, PROCA1, DNM1P34, LRRC43, ADAT1, GS1-164F24.1, PPIAP7, RP11-248J23.7,
OR10J6P, ZDHHC8BP, ZNF135, MPIG6B, DPY19L1P2, ZIM3, RPL15P3, BTBD3, RP4-591B8.2, ACSM6, RPL7P12, AC092610.12, YPEL5P2, MIER2, MYL3, MAGEA8, GAL3ST2, RP11-51O6.1, KRT8P49, OTOR, RPL21P44, PKDREJ, GJA9, TAS2R6P, DNAJC28,
EIF4EP3, RP11-1094M14.7, KRT18P29, KCNJ15, SIGLEC18P, USP17L8, RP11-267M23.6, TCP10L2, IL17A, RP4-559A3.7, CTC-287O8.1, RPL7AP8, RP1-241P17.4, RP9, PRSS46P, ASS1P2, RP11-834C11.7, ZNF671, DNAJC19P9, RP11-193H5.7, RP5-827A12.2, ALG1L15P, GPR79P, RP3-370M22.8, OPN1MW2,
OPN1LW, RP1-228P16.1, DDX59, TPM3P6, UNGP1, ACTG1P10, BEND4, ASPA, GRIA4, RP11-204C16.4, SERBP1P1, TEX21P, RP11-153M7.1, HEATR4, SEZ6L, RPL23AP23, C2orf15, THAP12P7, HMBOX1, HFE, RPL36AP21, PCLO, POLK, ZNF969P, OR14A16,
CMAHP, RAB40A, PMS2P11, RP11-241J12.3, FDCSP, CD209, RP1-128M12.3, RP11-613C6.4, RP11-231N9.1, CCDC61, MMEL1, JAK2, RP11-616K22.1, HCN3, LRRC47, FBXO36, ROBO2, ANKS3, BAG4, PCDHB17P, CCDC62, CCT6A2P, RP11-74D7.1, FTOP1, RP11-597A11.4,
KRTAP10-9, KRT33A, KRT126P, OR51A9P, INSYN1, ASB9P1, HSP90AB2P, SNRPCP11, THEMIS3P, MYOM1, RPL23AP67, GOLGA6L2, AC011242.5, DUX4L31, AMZ1, AC069063.2, TMEM156, RPL36AP53, HS6ST2, AC002127.2, MLLT10P1, HRCT1, TRH, BMP2KL, GFM2,
MTHFR, RP11-34P1.1, TVP23CP1, POU3F4, SOD1P1, FAUP1, RP11-12A20.10, RPS17P14, RP5-967N21.2, ADAMTS7P4, DDX10, ZFAT, HOXA9, GSTT2B, ASIC2, RP11-112J1.1, AC064850.4, LIME1, MRPS17P1, AC129778.2, RP11-212P7.1, MTCP1, RP11-10L12.2, AC015922.5, CTF1,
RP11-47G11.2, BUB1B-PAK6, DSG4, CARMIL3, CRY2, SPATA31G1, ZBTB7A, ALX3, DNAJC9, DOP1B, ARMCX5, TMEM38A, RP11-335G20.7, MTATP6P26, TTLL6, ILF2P1, RTBDN, NANOGNB, RP5-928E24.4, SAMD12, PLA2G4D, RP11-325P15.1, RASL10B, TUB, SLC14A1,
KRT84, BDKRB2, AC008074.5, ZSCAN23, NRADDP, CTRC, RP11-284B18.3, OR7E2P, SPAG6, RPL5P33, BTBD19, NVL, OR7E55P, FDPSP7, SLC22A13, TNFRSF8, CCDC140, ZNF112, DEFA4, AC005752.10, ZIC5, KCNJ14, DPRXP1, DPF1, ZNF500,
DSP, RHOF, GAPDHP62, OR9Q2, RPP38, SHOX, ZNF385D, RP11-346M5.1, IQCH, RP11-267J23.1, ATP6V0A2, ST7L, MXRA5, KCNC3, RP11-75L1.2, EMSY, CTC-441N14.4, SNCAIP, UPP2, SLC36A2, RP11-365H23.1, PPP1R14BP2, DECR1, TMEM170B, MMS22L,
OCA2, AKAP4, CDHR4, FAM32BP, MRPS31P5, CNTN2, PYDC1, TOP1, RP11-307N16.6, RP11-876N24.1, HOXA11, C3orf80, IQSEC1, PRKAA2, RNF11P2, SLC35G6, YLPM1, MSTO1, OR14A2, DNAAF11, UNC13A, FAM178B, HTN1, NEXMIF, FCF1P5
